Organism: Xenopus tropicalis
Source: Gene Ontology annotations
Aspect: biological process
Evidence codes: IEA electronic annotation

Genes annotated directly (1):
- ripk2 (receptor interacting serine/threonine kinase 2): acts upstream of or within, IEA

GO term: cellular response to muramyl dipeptide
Any process that results in a change in state or activity of a cell (in terms of movement, secretion, enzyme production, gene expression, etc.) as a result of a muramyl dipeptide stimulus. Muramyl dipeptide is derived from peptidoglycan.
Identifier: GO:0071225
Parent terms: is a response to muramyl dipeptide; is a cellular response to nitrogen compound; is a cellular response to oxygen-containing compound
